Organism: Rattus norvegicus
Source: miEAA, miRWalk GO mature

microRNAs (4):
- rno-miR-1-3p
- rno-miR-206-3p
- rno-miR-320-3p
- rno-miR-144-3p

microRNA set: GO0045725 positive regulation of glycogen biosynthetic process
